Organism: Mus musculus
Source: miEAA, miRWalk Organs mature

microRNAs (4):
- mmu-miR-219a-5p
- mmu-miR-206-3p
- mmu-miR-23a-3p
- mmu-miR-23b-3p

microRNA set: Oligodendroglia
